psoriasis
Saccharomyces cerevisiae S288C, Alliance of Genome Resources disease annotations

A skin disease that is characterized by patches of thick red skin and silvery scales.

Identifier: DOID:8893
Synonyms: palmoplantaris pustulosis; PALMOPLANTAR PUSTULOSIS; Psoriases; pustular psoriasis 2; pustular psoriasis of palms and soles; pustulosis of palms and soles
Parent terms: is a autoimmune disease of skin and connective tissue; is a primary immunodeficiency disease; is a Papulosquamous Skin Diseases
Child terms with annotated genes: psoriasis 15 (1); psoriatic arthritis (1)
Evidence codes: IEA electronic annotation

Associated genes (8):
- LCB2 (serine C-palmitoyltransferase LCB2): implicated via orthology, IEA based on Sptlc2 (Mmu)
- CTT1 (catalase T): marker via orthology, IEA based on CAT (Hsa)
- ARC19 (Arc19p): implicated via orthology, IEA based on Arpc4 (Mmu)
- GTT2 (glutathione transferase GTT2): marker via orthology, IEA based on GSTT1 (Hsa)
- PTP1 (tyrosine protein phosphatase PTP1): implicated via orthology, IEA based on PTPN22 (Hsa)
- PRE3 (proteasome core particle subunit beta 1): implicated via orthology, IEA based on PSMB9 (Hsa)
- CTA1 (catalase A): marker via orthology, IEA based on CAT (Hsa)
- SOD2 (superoxide dismutase SOD2): marker via orthology, IEA based on SOD2 (Hsa)

Further genes annotated to more specific terms (1):
APS1
